microRNA set: Cbln2
Species: Mus musculus
Database: miEAA, miRTarBase mature

microRNAs (4):
- mmu-miR-3074-5p
- mmu-miR-691
- mmu-miR-3113-5p
- mmu-miR-19b-3p
